Organism: Drosophila melanogaster
Source: FlyEnrichr library GO Biological Process 2018
Set type: genes annotated to a Gene Ontology biological process

Genes (41):
- DptA (Diptericin A)
- PDCD-5 (Programmed Cell Death 5)
- aub (aubergine)
- PGRP-LE (Peptidoglycan recognition protein LE)
- Kots (Kotsubu)
- imd (immune deficiency)
- Hat1 (Histone acetyltransferase 1)
- LanB1 (LanB1)
- htl (heartless)
- Hr78 (Hormone-receptor-like in 78)
- grass (Gram-positive Specific Serine protease)
- key (kenny)
- DMAP1 (DNA methyltransferase 1 associated protein 1)
- psh (persephone)
- CG32795 (uncharacterized protein)
- CG42359 (uncharacterized protein)
- Ide (Insulin degrading metalloproteinase)
- hemo (hemotin)
- Nsun5 (Nop2/Sun-like domain containing protein 5)
- Rel (Relish)
- CG13994 (uncharacterized protein)
- Fadd (Fas-associated death domain)
- Ubc7 (Ubiquitin conjugating enzyme 7)
- Myd88 (Myd88)
- Mt2 (Methyltransferase 2)
- RluA-2 (RluA pseudouridine synthase 2)
- Etl1 (Etl1)
- kug (kugelei)
- HBS1 (HBS1)
- Pp1alpha-96A (Protein phosphatase 1alpha at 96A)
- Sec31 (Secretory 31)
- betaCOP (Coat Protein (coatomer) beta)
- Dredd (Death related ced-3/Nedd2-like caspase)
- akirin (akirin)
- DPCoAC (Dephosphocoenzyme A carrier)
- SPE (Spatzle-Processing Enzyme)
- GILT1 (Gamma-interferon-inducible lysosomal thiol reductase 1)
- Su(var)2-10 (Suppressor of variegation 2-10)
- GILT2 (Gamma-interferon-inducible lysosomal thiol reductase 2)
- Crag (Calmodulin-binding protein related to a Rab3 GDP/GTP exchange protein)
- EMRE (Essential MCU regulator)

Gene list: positive regulation of defense response (GO:0031349)
